# ACUUGGG

Organism: Gallus gallus
Source: miEAA, miRBase Seed family mature

microRNAs (1):
gga-miR-6711-5p
